# anatomical structure regression

Organism: Homo sapiens
Source: miEAA, miRPathDB GO Biological process mature

microRNAs (2):
- hsa-miR-34a-3p
- hsa-miR-34c-3p
